Phenotype: abolished kinetochore sliding during chromosome recapture
Species: Schizosaccharomyces pombe
Database: PomBase single-locus phenotype annotations
Description: A cellular process phenotype observed in the vegetative growth phase of the life cycle in which kinetochore sliding, i.e. the movement of a kinetochore along spindle microtubules, during mitotic chromosome recapture does not occur.
Identifier: FYPO:0005365
Synonyms: abolished chromosome migration during chromosome recapture; abolished chromosome movement during chromosome recapture; abolished kinetochore migration during chromosome recapture; abolished kinetochore sliding along kinetochore microtubule towards spindle pole body during chromosome recapture; abolished kinetochore sliding during chromosome recapture during mitosis; abolished kinetochore sliding during chromosome recapture during vegetative growth
Parent terms: is a abnormal mitotic metaphase chromosome recapture

Genes whose perturbation gives this phenotype (1):
- dam1 (DASH complex subunit Dam1): dam1delta (deletion, microscopy) PMID:18256284
